Organism: Homo sapiens
Source: Harmonizome dataset DISEASES Text-mining Gene-Disease Association Evidence Scores
Set type: disease
Association: gene-disease associations from automated text-mining of biomedical literature
Measurement: association by text-mining

Genes (364):
FUT4, PAX5, GPR15, PDLIM7, HYLS1, PAX2, BCL6, TNFSF8, KLHDC8B, SMUG1, HDAC10, POU2AF1, CD4, IRF4, REL, ALK, CCL17, TIA1, MSC, HDAC11, TRAF1, CSNK1G3, GJB2, HDAC9, JAK2,
CARTPT, CD34, FSCN1, FSCN3, CD68, PRDM1, RELB, STAT6, FXYD5, HDAC4, FSCN2, NFKBIA, HABP4, CD163, GZMB, CD79A, B3GAT1, TP53, CD40, CSF3, CD19, SH2D1A, CD5, EBF1, TNFRSF9,
TNFAIP3, BCL11A, IL13, SLC26A4, CCL22, DNER, KLHL2, TNFRSF8, CT45A1, LDHD, LGALS1, ID2, GJB6, MAGEA4, STAT3, GJB3, GCSAM, NCAM1, MTOR, FEV, BCL3, TRAF3, FOXP3, BCL2L1, HDAC8,
PLXNA1, XIAP, CD79B, BIRC3, POU2F2, CXCL13, HLA-C, MYH14, SLC46A2, RELA, IL2RA, MAP3K14, NOTCH1, RYBP, IL26, TCF3, DAPK2, NUP153, IGHV3-30, B2M, RIT1, VAPA, CTSC, CD40LG, ATM,
SLC5A7, HLA-A, ALB, CXCL10, IL10, GSTT1, GSTT4, STAT1, JUNB, FASLG, AMH, GATA3, CYB5B, STXBP2, PRAME, SEC31A, ATL3, SYK, HIGD1A, DPYSL5, GNRH1, MIR96, F10, IGHV5-51, FOXO1,
PRF1, IL2, SDC1, AMPH, SYNCRIP, CHUK, CD38, TMC1, COL11A2P1, COL11A2, TECTA, LYN, TNFRSF13C, CD74, AICDA, CD70, PHYH, SCARA3, PDCD1, SERPINA9, AKT1, IL6, PIDD1, BIRC5, GNG7,
CASP8, TPX2, TNFSF10, SKAP1, CD28, NPAT, CXCL9, CYLD, CCR3, IL9, GSTM1, GIPC3, CCND1, DOK4, CD22, TBX21, GRM1, CCND2, CD7, CCL5, GPSM2, HOMER3, CSF1R, TNFSF13B, DERL3,
CCL13, BCL2, BAG6, NFE2L3, CXCR5, MYO3A, TNFRSF1A, PTPRC, CCR5, ANAPC5, BLNK, IGLV1-36, LIN52, LIN37, CCR7, CSF2, AUH, ANKRD55, FIGLA, FOXD2, DEXI, TNK1, IL9R, CYP2S1, CASP3,
TUBB2B, KMT5B, KIF22, VIM, SERPINB9, DYNC1H1, MAPKAP1, CDKN2A, TBC1D24, TNF, PCGF2, CIITA, SMARCD3, SOCS3, GSTP1, ANXA5, MNX1, SLC35B2, NCOA2, LMO2, FADD, GBX2, JAK3, PJVK, TFRC,
TNFRSF1B, PTPN11, LY75, TRIM37, ADO, SNAP23, MIR183, HLA-G, CMIP, CD80, RANGAP1, NGFR, SRSF9, STRCP1, STRC, CD52, H1-3, ITK, IPO7, CD27, CCNK, BAX, DDR1, ALPG, ALPP,
ALPL, MAP4K1, RNF2, CAMLG, FOXN3, CD81, HES7, DDR2, THEM4, CD63, IL7R, PTPRK, CXCL12, TCL1A, UGT1A6, SWAP70, ATP5F1A, LAG3, MIR17, TP63, PNMA2, TARP, PTPRN2, MICB, XPO5,
NFKBIE, ID4, VSIG4, MST1R, ABCF2, TPP2, BIRC2, CD99, IL3RA, LCK, SYNJ1, NOG, FGR, MYO15A, HDAC2, RACK1, MAPRE2, HOXB9, CDK9, MMP9, RIOX2, GRM5, CD200, CFLAR, POU4F3,
TNFSF9, SLC2A1, CRP, TEN1, FOXP1, UGT1A1, H1-2, LGALS3, ZIC3, CCR6, EYA4, IL4, HRAS, FANCL, CYP26B1, CIRBP, LRCH4, MDM2, NR1D1, MYBL1, CYBB, RPTOR, MET, TNFAIP2, PTGS2,
CD247, CTLA4, CDKN3, ADGRL4, ARHGAP32, FYN, ESRRB, NDST1, CCL3, CCL20, HBS1L, IL5RA, AKAP17A, JUN, ENPP2, DLEC1, EPX, WHRN, OTOF, UCN, POU3F4, MYO6, ACSL1, COCH, S100A9,
CLCN7, MAP9, IL4R, SIX1, PTGDR2, NID1, HTR3A, WFS1, SERPINA1, DMPK, HLA-DRB5, CNR1, FGF1, HLA-DRB1

Gene set: hodgkin's lymphoma
A lymphoma that is marked by the presence of a type of cell called the Reed-Sternberg cell. (Human Disease Ontology, DOID_8567)
